Disease: blood platelet disease
Species: Caenorhabditis elegans
Database: Alliance of Genome Resources disease annotations
Description: A blood coagulation disease that is characterized by an abnormal increase or decrease in platelets or platelet dysfunction.
Identifier: DOID:2218
Synonyms: blood platelet disorder; blood platelet disorders; platelet disorder; platelet-type bleeding disorder; thrombocytopathy
Parent terms: is a hemorrhagic disease
Child terms with annotated genes: Stormorken syndrome (2); MYH-9 related disease (2); platelet-type bleeding disorder 16 (2); gray platelet syndrome (1); platelet-type bleeding disorder 10 (8); platelet-type bleeding disorder 19 (1); platelet-type bleeding disorder 17 (1); platelet-type bleeding disorder 18 (1); platelet-type bleeding disorder 15 (1); immunodeficiency 71 (1); X-linked dyserythropoietic anemia (1); von Willebrand's disease (1); thrombocytopenia (68); Glanzmann thrombasthenia 1 (2); platelet storage pool deficiency (18); thrombocytosis (9)
Evidence codes: IEA electronic annotation

Associated genes (10):
- scav-1 (SCAVenger receptor (CD36 family) related): implicated via orthology, IEA based on CD36 (Hsa)
- scav-5 (SCAVenger receptor (CD36 family) related): implicated via orthology, IEA based on CD36 (Hsa)
- ast-1 (Transcription factor ast-1): implicated via orthology, IEA based on FLI1 (Hsa)
- scav-2 (SCAVenger receptor (CD36 family) related): implicated via orthology, IEA based on CD36 (Hsa)
- scav-4 (SCAVenger receptor (CD36 family) related): implicated via orthology, IEA based on CD36 (Hsa)
- lev-11 (Levamisole resistant protein 11;Tropomyosin;Tropomyosin isoforms a/b/d/f;Tropomyosin isoforms c/e): implicated via orthology, IEA based on TPM4 (Hsa)
- vab-1 (Ephrin receptor 1): implicated via orthology, IEA based on EPHB2 (Hsa)
- pat-3 (Integrin beta pat-3): implicated via orthology, IEA based on ITGB3 (Hsa)
- scav-6 (SCAVenger receptor (CD36 family) related): implicated via orthology, IEA based on CD36 (Hsa)
- scav-3 (Sensory neuron membrane protein 2): implicated via orthology, IEA based on CD36 (Hsa)

Further genes annotated to more specific terms (86):
- aat-1 (Large neutral amino acids transporter small subunit 1)
- aat-3 (Large neutral amino acids transporter small subunit 1)
- act-1 (Actin-1)
- act-2 (Actin-2)
- act-4 (Actin;Actin-4)
- aex-6 (small monomeric GTPase)
- apb-3 (AP-3 complex subunit beta)
- apd-3 (AP-3 complex subunit delta;AP-3 complex subunit delta domain-containing protein)
- arx-3 (Actin-related protein 2/3 complex subunit)
- atn-1 (Alpha-actinin, sarcomeric)
- ben-1 (Tubulin beta chain)
- blos-1 (Biogenesis of lysosome-related organelles complex 1 subunit 1)
- blos-2 (Biogenesis of lysosome-related organelles complex 1 subunit 2)
- C16D9.6 (N-acetylgalactosaminide beta-1,3-galactosyltransferase)
- ccz-1 (Vacuolar fusion protein CCZ1 homolog)
- crt-1 (Calreticulin)
- cyc-2.1 (Cytochrome c 2.1)
- cyc-2.2 (putative cytochrome c 2.2)
- dbr-1 (Lariat debranching enzyme)
- dep-1 (Receptor-type tyrosine-protein phosphatase dep-1)
- dog-1 (Helicase ATP-binding domain-containing protein)
- dpyd-1 (Dihydropyrimidine dehydrogenase)
- dsbn-1 (Dysbindin protein homolog)
- elt-1 (GATA-type domain-containing protein;Transcription factor elt-1)
- elt-2 (Transcription factor elt-2)
- ensh-1 (Fibrinogen C-terminal domain-containing protein)
- F02D8.4 (Peptidase M14 domain-containing protein)
- F46H5.4 (C2 DOCK-type domain-containing protein)
- gale-1 (UDP-glucose 4-epimerase)
- glo-1 (Ras-related protein Rab)
- glo-2 (Biogenesis of lysosome-related organelles complex 1 subunit 6;Biogenesis of lysosome-related organelles complex 1 subunit 7)
- gst-10 (Glutathione S-transferase P 10;glutathione transferase)
- gst-23 (Glutathione S-transferase)
- hap-1 (Inosine triphosphate pyrophosphatase)
- kin-1 (cAMP-dependent protein kinase catalytic subunit)
- kxd-1 (KxDL domain-containing protein)
- M57.2 (Geranylgeranyl transferase type-2 subunit alpha;Protein geranylgeranyltransferase type II)
- mec-12 (Detyrosinated tubulin alpha-3 chain)
- mec-7 (Tubulin beta-1 chain)
- mlt-11 (Papilin)
- mrp-1 (ABC-type glutathione-S-conjugate transporter)
- mrp-2 (ABC-type glutathione-S-conjugate transporter)
- mrp-7 (Multidrug resistance protein mrp-7)
- mthf-1 (putative methylenetetrahydrofolate reductase (NADPH))
- nmy-1 (Myosin-11)
- nmy-2 (Myosin-11)
- orai-1 (Protein orai)
- paf-1 (1-alkyl-2-acetylglycerophosphocholine esterase)
- paf-2 (Platelet-activating factor acetylhydrolase homolog 2)
- pag-3 (Zinc finger protein GFI1 homolog pag-3)
- pat-2 (Integrin alpha pat-2)
- ptpn-22 (Protein-tyrosine-phosphatase)
- rap-1 (Ras-related protein Rap-1)
- rgef-1 (Ras guanyl-releasing protein 3)
- rnp-4 (RNA-binding protein rnp-4)
- sem-4 (Spalt-like protein sem-4)
- snpn-1 (SNAPIN protein homolog)
- src-1 (Tyrosine protein-kinase src-1)
- src-2 (Tyrosine protein-kinase src-2)
- srp-2 (Serpin domain-containing protein)
- srp-8 (Serpin domain-containing protein)
- stim-1 (Stromal interaction molecule 1)
- stt-3 (Dolichyl-diphosphooligosaccharide--protein glycosyltransferase subunit stt-3)
- T06A4.1 (Peptidase M14 domain-containing protein;Zinc carboxypeptidase A 1)
- tag-290 (BPTI/Kunitz inhibitor domain-containing protein)
- tba-1 (Tubulin alpha chain)
- tba-2 (Tubulin alpha-2 chain)
- tba-4 (Tubulin alpha chain)
- tba-5 (Tubulin alpha chain)
- tba-6 (Tubulin alpha chain)
- tba-7 (Tubulin alpha chain)
- tba-8 (Tubulin alpha-8 chain)
- tba-9 (Tubulin alpha chain)
- tbb-1 (Tubulin beta chain)
- tbb-2 (Tubulin beta-2 chain)
- tbb-4 (Tubulin beta-4 chain)
- unc-76 (MitMem_reg domain-containing protein;UNC-76)
- vps-33.1 (Vacuolar protein sorting-associated protein 33A)
- W01C8.5 (DM13 domain-containing protein)
- W09G3.6 (HPS5-like beta-propeller domain-containing protein;RING-type domain-containing protein)
- Y55F3BR.2 (BPTI/Kunitz inhibitor domain-containing protein;EB domain-containing protein)
- Y73B6BL.289 (Biogenesis of lysosome-related organelles complex 1 subunit 2)
- zig-10 (Ig-like domain-containing protein)
- zig-2 (Zwei Ig domain protein zig-2)
- zig-3 (Zwei Ig domain protein zig-3)
- zig-4 (Zwei Ig domain protein zig-4)
